# regulation of bicellular tight junction assembly

Organism: Mus musculus
Source: Gene Ontology annotations
Aspect: biological process
Evidence codes: IDA direct assay; IEA electronic annotation; IMP mutant phenotype; ISO sequence orthology; ISS sequence or structural similarity

Any process that modulates the frequency, rate or extent of tight junction assembly.

Genes annotated directly (8):
- Tjp1 (tight junction protein 1): involved in, ISO
- Prkch (protein kinase C, eta): involved in, ISS; IEA; ISO
- Pkp2 (plakophilin 2): involved in, ISO; IEA
- Myo1c (myosin IC): involved in, ISO
- Gpbar1 (G protein-coupled bile acid receptor 1): involved in, IMP PMID:22046243
- Gja1 (gap junction protein, alpha 1): involved in, ISO
- Fzd5 (frizzled class receptor 5): acts upstream of or within, IMP (regulates bicellular tight junction assembly) PMID:23610556
- Nedd4l (neural precursor cell expressed, developmentally down-regulated gene 4-like): acts upstream of or within, IDA PMID:20504882

Genes annotated directly: involved in, IEA; ISO (4):
- F11r (F11 receptor)
- Prkaca (protein kinase, cAMP dependent, catalytic, alpha)
- Snai1 (snail family zinc finger 1)
- Snai2 (snail family zinc finger 2)

Further genes annotated to more specific terms (15):
- Acvrl1 (activin A receptor, type II-like 1)
- Cldn1 (claudin 1)
- Cldn5 (claudin 5)
- Dsg3 (desmoglein 3)
- Epha2 (Eph receptor A2)
- Gdf2 (growth differentiation factor 2)
- Ikbkb (inhibitor of kappaB kinase beta)
- Il17a (interleukin 17A)
- Nphp1 (nephronophthisis 1 (juvenile) homolog (human))
- Nphp4 (nephronophthisis 4 (juvenile) homolog (human))
- Rac1 (Rac family small GTPase 1)
- Rock1 (Rho-associated coiled-coil containing protein kinase 1)
- Rock2 (Rho-associated coiled-coil containing protein kinase 2)
- Rps6 (ribosomal protein S6)
- Tnf (tumor necrosis factor)

Identifier: GO:2000810
Synonyms: regulation of tight junction formation
Parent terms: is a regulation of cell junction assembly
Regulates: regulates bicellular tight junction assembly
Child terms with annotated genes: negative regulation of bicellular tight junction assembly (5); positive regulation of bicellular tight junction assembly (10)
